Organism: Drosophila melanogaster
Source: TFLink, small- and large-scale evidence

Targets (7):
- rho (rhomboid)
- D19B (D19B)
- CG34126-RB
- CG8892 (uncharacterized protein)
- CG43293 (uncharacterized protein)
- ac (achaete)
- CG34126 (uncharacterized protein)

Transcription factor: sens (senseless)
